Disease: centronuclear myopathy 2
Species: Rattus norvegicus
Database: Alliance of Genome Resources disease annotations
Description: An autosomal recessive centronuclear myopathy that has material basis in homozygous or compound heterozygous mutation in BIN1 on 2q14.3.
Identifier: DOID:0111220
Synonyms: autosomal recessive centronuclear myopathy 2; BIN1-RELATED CONDITION; CNM2
Parent terms: is a autosomal recessive centronuclear myopathy; is a congenital structural myopathy
Evidence codes: IEA electronic annotation

Associated genes (3):
- Bin2 (bridging integrator 2): implicated via orthology, IEA based on Amph (Dme)
- Amph (amphiphysin): implicated via orthology, IEA based on Amph (Dme)
- Bin1 (bridging integrator 1): implicated via orthology, IEA based on Amph (Dme), BIN1 (Hsa)
